Organism: Gallus gallus
Source: Gene Ontology annotations
Aspect: biological process
Evidence codes: IEA electronic annotation

Genes annotated directly (2):
- NAGA (alpha-N-acetylgalactosaminidase): involved in, IEA
- CTBS (chitobiase): involved in, IEA

Further genes annotated to more specific terms (56):
- ADPGK (ADP dependent glucokinase)
- AGL (amylo-alpha-1, 6-glucosidase, 4-alpha-glucanotransferase)
- ALDOA
- ALDOB (aldolase, fructose-bisphosphate B)
- ALDOC (aldolase, fructose-bisphosphate C)
- ATG2A (autophagy related 2A)
- ATG3 (autophagy related 3)
- BPGM (bisphosphoglycerate mutase)
- DHDH (dihydrodiol dehydrogenase)
- ENO1 (enolase 1, (alpha))
- ENO2 (enolase 2)
- ENO3 (enolase 3 (beta, muscle))
- ENO4 (enolase family member 4)
- GAA (alpha glucosidase)
- GABARAPL1 (GABA type A receptor associated protein like 1)
- GALE (UDP-galactose-4-epimerase)
- GALK1 (galactokinase 1)
- GALM (galactose mutarotase)
- GALT (galactose-1-phosphate uridylyltransferase)
- GAPDH (glyceraldehyde-3-phosphate dehydrogenase)
- GCK (glucokinase)
- GK5 (glycerol kinase 5 (putative))
- GLB1 (galactosidase beta 1)
- GLB1L (galactosidase beta 1 like)
- GPI (glucose-6-phosphate isomerase)
- HK1 (hexokinase 1)
- HK2 (hexokinase 2)
- HK3 (hexokinase 3 (white cell))
- HKDC1 (hexokinase 2)
- LCT (lactase)
- LRP5 (LDL receptor related protein 5)
- MAN2B2 (mannosidase alpha class 2B member 2)
- MAN2C1 (mannosidase alpha class 2C member 1)
- MPI (mannose phosphate isomerase)
- NEU2 (neuraminidase 2)
- NEU3 (neuraminidase 3)
- NEU4 (sialidase 4)
- NUDT5 (nudix hydrolase 5)
- PFKFB2 (6-phosphofructo-2-kinase/fructose-2,6-biphosphatase 2)
- PFKL (phosphofructokinase, liver type)
- PFKM (phosphofructokinase, muscle)
- PFKP (phosphofructokinase, platelet)
- PGAM1 (phosphoglycerate mutase 1)
- PGK2 (phosphoglycerate kinase 2)
- PHKA1 (phosphorylase kinase regulatory subunit alpha 1)
- PHKB (phosphorylase kinase regulatory subunit beta)
- PKLR (pyruvate kinase, liver and RBC)
- PYGB (phosphorylase, glycogen; brain)
- PYGL (phosphorylase, glycogen, liver)
- RB1CC1 (RB1 inducible coiled-coil 1)
- RBKS (ribokinase)
- SORD (sorbitol dehydrogenase)
- STBD1 (starch binding domain 1)
- TPI1 (triosephosphate isomerase 1)
- WDR45B (WD repeat domain 45B)
- WIPI2 (WD repeat domain, phosphoinositide interacting 2)

GO term: carbohydrate catabolic process
The chemical reactions and pathways resulting in the breakdown of carbohydrates, any of a group of organic compounds based of the general formula Cx(H2O)y.
Identifier: GO:0016052
Synonyms: carbohydrate breakdown; carbohydrate catabolism; carbohydrate degradation; catabolic carbohydrate metabolic process; catabolic carbohydrate metabolism
Parent terms: is a carbohydrate metabolic process; is a catabolic process
Child terms with annotated genes: polysaccharide catabolic process (13); glycolytic process (24); oligosaccharide catabolic process (7); alditol catabolic process (2); monosaccharide catabolic process (20)
